Organism: Arabidopsis thaliana
Source: Gene Ontology annotations
Aspect: biological process
Evidence codes: IBA biological aspect of ancestor; IGI genetic interaction; IMP mutant phenotype; ISS sequence or structural similarity

Genes annotated directly (30):
- ACD6 (ankyrin repeat family protein): involved in, IMP PMID:14507999; IMP PMID:20520716
- APK2A (protein kinase 2A): involved in, IMP PMID:30948526
- AT1G10300 (Nucleolar GTP-binding protein): acts upstream of or within, IMP PMID:28835689
- AT3G09980 (ankyrin repeat 30A-like protein (DUF662)): acts upstream of or within, IMP PMID:24586161
- AT3G57710 (Protein kinase superfamily protein): involved in, IMP PMID:24068949
- AT4G13040 (Integrase-type DNA-binding superfamily protein): acts upstream of or within, IMP PMID:24612849 | involved in, IBA
- AT5G18610 (Protein kinase superfamily protein): involved in, IMP PMID:24750441
- AT5G25440 (Protein kinase superfamily protein): acts upstream of or within, IGI with AT3G57750, AT5G11410 PMID:30947022
- AT5G65600 (Concanavalin A-like lectin protein kinase family protein): acts upstream of or within, IMP PMID:28696275
- C2 (Calcium-dependent lipid-binding (CaLB domain) family protein): involved in, ISS PMID:19086295
- CRH1 (Histidine kinase-, DNA gyrase B-, and HSP90-like ATPase family protein): involved in, IMP PMID:20332379
- CRT1 (compromized recognition of TCV 1): involved in, IMP PMID:20332379
- CRY1 (cryptochrome 1): involved in, IMP PMID:20053798
- EXO70B2 (exocyst subunit exo70 family protein B2): involved in, IMP PMID:21199889; IMP PMID:23170036
- EXO70H1 (exocyst subunit exo70 family protein H1): involved in, IMP PMID:21199889
- EXT-like (hydroxyproline-rich glycoprotein family protein): acts upstream of or within, IMP PMID:25010425
- IBS1 (Protein kinase superfamily protein): involved in, IMP PMID:15722464
- IOS1 (Leucine-rich repeat protein kinase family protein): involved in, IMP PMID:27247031; IMP PMID:27317676
- JMJ14 (JUMONJI 14): acts upstream of or within positive effect, IMP PMID:31622519
- NRP1: involved in, IMP
- NTL9 (NAC transcription factor-like 9): involved in, IMP PMID:22826500; IMP PMID:24329768
- PAD4 (alpha/beta-Hydrolases superfamily protein): involved in, IMP PMID:10557364; IMP PMID:9634589
- RAD51D (DNA repair RAD51-like protein): acts upstream of or within, IMP PMID:17360504
- RIN13 (RPM1 interacting protein 13): involved in, IMP PMID:15722472
- RLP51 (receptor like protein 51): involved in, IMP PMID:20841424
- SAG101 (senescence-associated gene 101): involved in, IMP PMID:16040633
- SARD1 (Calmodulin binding protein-like protein): involved in, IMP PMID:21615571
- UVI4 (uv-b-insensitive 4): involved in, IMP PMID:23345424
- UVI4-LIKE (UV-B-insensitive 4-like protein): involved in, IMP PMID:23345424
- VPS34 (vacuolar protein sorting 34): involved in, IMP PMID:32117334

GO term: positive regulation of defense response to bacterium
Any process that activates or increases the frequency, rate or extent of defense response to bacterium.
Identifier: GO:1900426
Synonyms: activation of defence response to bacteria; activation of defence response to bacterium; activation of defense response to bacteria; positive regulation of defence response to bacteria; positive regulation of defence response to bacterium; positive regulation of defense response to bacteria
Parent terms: is a positive regulation of response to biotic stimulus; is a positive regulation of defense response; is a positive regulation of response to external stimulus; is a regulation of defense response to bacterium
Regulates: positively regulates defense response to bacterium
